Set: posterior pronephric duct
Species: Danio rerio
Database: FishEnrichr library Phenotype GeneRIF Predicted zscore
Set type: genes predicted for the term from their co-expression with genes already linked to it

Genes (90):
prim1, lfng, cxcl12a, cyp26a1, ezh2, yap1, smad5, smarca4a, esco2, ssrp1a, racgap1, sall4, gspt1l, lft1, tp53, dag1, uhrf1, dld, wls, nucleolin, sae1, cers2b, cxadr, tbx16, fzd7a,
ctcf, fgfr1a, ctnna1, igf2bp1, etv4, fbl, fzd7b, her1, tdgf1, selenoh, rac1a, ttk, cdc25b, e2f7, smarcc1a, cdc6, chd7, ccnd1, dvl2, cdt1, ncaph, ctnnb2, snu13b, ror2, cdh1,
frem1b, ajuba, ruvbl2, sox11b, ddx39ab, sec31a, lamb1a, panx1a, pou5f3, alcamb, lama1, smo, ryk, cemip2, fgf3, gli2b, bms1, atp1a1a.5, pard6gb, apela, notch3, csad, arf1, her8a, elavl1a,
rarab, snai1a, aqp4, jupa, rbmx, hcfc1a, rad21a, gpc4, metap2b, greb1, actl6a, ybx1, id1, prps1a, akap12b
